Curated gene-disease associations, Comparative Toxicogenomics Database
Organism: Homo sapiens

Rhabdoid Tumor: PGBD5 (PMID 28504702); SMARCB1 (PMID 25009291, 26343384)
Rhabdoid Tumor Predisposition Syndrome 1: SMARCB1 (OMIM 609322)
Rhabdoid Tumor Predisposition Syndrome 2: SMARCA4 (OMIM 613325)
Rhabdomyolysis: CYP2C8 (PMID 15365880); INS (PMID 12243603)
Rhabdomyoma: POMC (PMID 10908253)
Rhabdomyosarcoma 1: SLC67A1 (OMIM 268210)
Rhabdomyosarcoma, Embryonal, 2: DICER1 (OMIM 180295)
Rheumatoid Arthritis, Systemic Juvenile: IL6 (OMIM 604302); MIF (OMIM 604302)
Rhinitis, Allergic, Perennial: ALB (PMID 19389874)
Rhinitis, Allergic, Seasonal: CST1 (PMID 23950865)
Rhizomelic chondrodysplasia punctata, type 1: PEX7 (PMID 11781871, 12522768)
Rhizomelic chondrodysplasia punctata, type 2: GNPAT (OMIM 222765)
Rhizomelic chondrodysplasia punctata, type 3: AGPS (OMIM 600121)
Riboflavin Deficiency: SLC52A1 (OMIM 615026)
Ribose 5-Phosphate Isomerase Deficiency: RPIA (OMIM 608611)
Richieri Costa Pereira syndrome: EIF4A3 (OMIM 268305)
Rickettsia Infections: RAPGEF3 (PMID 24218580)
Riddle Syndrome: RNF168 (OMIM 611943)
Right ventricle hypoplasia: BMP2 (PMID 29800642)
Rigid spine syndrome: SELENON (OMIM 602771)
Ring dermoid of cornea: PITX2 (OMIM 180550)
Rippling muscle disease, 1: CAV3 (PMID 11431690, 15668980, 16247063, 21294223, 30055862)
Roberts Syndrome: ESCO2 (PMID 16380922, 18186147, 20101700)
Robinow Sorauf syndrome: TWIST1 (OMIM 180750)
Robinow Syndrome: DVL1 (OMIM 180700, 616331); DVL3 (OMIM 616894); WNT5A (OMIM 180700)
Robinow syndrome, autosomal recessive: ROR2 (PMID 12815588, 15952209)
Roifman syndrome: RNU4ATAC (PMID 26522830)
Roifman-Chitayat Syndrome: KNSTRN (OMIM 613328); PIK3CD (OMIM 613328)
Rolandic Epilepsy, Mental Retardation, and Speech Dyspraxia, X-Linked: SRPX2 (OMIM 300643)
Romano-Ward Syndrome: KCNQ1 (PMID 15004216)
Rosacea: CAMP (PMID 35926563)
Rothmund-Thomson Syndrome: RECQL4 (PMID 18616953)
Rubinstein-Taybi Syndrome: CREBBP (OMIM 180849); EP300 (OMIM 180849, 613684)
Rufous oculocutaneous albinism: TYRP1 (OMIM 203290)
Rupture, Spontaneous: COL5A1 (PMID 20635400)
SCAPULOPERONEAL SPINAL MUSCULAR ATROPHY: TRPV4 (PMID 20037587, 20037588)
SCLEROSING CHOLANGITIS, NEONATAL: DCDC2 (OMIM 617394)
SCOLIOSIS, ISOLATED, SUSCEPTIBILITY TO, 1: ADGRG6 (PMID 23666238)
SECKEL SYNDROME 4: CPAP (OMIM 613676)
SEIZURES, BENIGN FAMILIAL INFANTILE, 2: PRRT2 (OMIM 605751)
